endoplasmic reticulum signal sequence receptor activity
Candida tropicalis MYA-3404, Gene Ontology annotations

Binding to an endoplasmic reticulum signal peptide, a short stretch of amino acids found in a protein that acts as a signal to localize the protein to the endoplasmic reticulum.

Identifier: GO:0030942
Synonyms: ER signal peptide binding
Parent terms: is a signal sequence receptor activity
Aspect: molecular function
Evidence codes: IEA electronic annotation

Genes annotated directly (2):
- CTRG_00310 (RNA-binding signal recognition particle subunit): enables, IEA
- CTRG_05632 (signal recognition particle subunit): enables, IEA
